Set: Mitochondrial myopathy with diabetes
Species: Homo sapiens
Database: Enrichr library Rare Diseases GeneRIF Gene Lists
Set type: genes associated with a disease
Resource: https://www.ncbi.nlm.nih.gov/gene/about-generif

Genes (10):
FARS2, LARS2, MT-CO1, MT-CYB, MT-TE, MT-TK, MT-TL1, P2RX2, POLG, UQCC2
